MANEAL (Homo sapiens): relations recorded in curated interaction databases

MANEAL interacts with ADAM33 (IntAct/BioGRID) [PMID 28514442, 33961781]; ASIC4 (IntAct/BioGRID) [PMID 28514442, 33961781]; ATP1B3 (IntAct/BioGRID) [PMID 26186194, 28514442, 33961781]; BCHE (IntAct/BioGRID) [PMID 28514442, 33961781]; C1orf54 (BioGRID) [PMID 33961781]; CCL3 (BioGRID) [PMID 33961781]; CEACAM8 (BioGRID) [PMID 33961781]; CHRNA4 (BioGRID) [PMID 33961781]; CLEC12B (BioGRID) [PMID 33961781]; CSGALNACT2 (IntAct/BioGRID) [PMID 28514442, 33961781]; GAA (IntAct/BioGRID) [PMID 28514442, 33961781]; GGT7 (IntAct/BioGRID) [PMID 28514442, 33961781]; HPN (BioGRID) [PMID 33961781]; HS3ST2 (IntAct/BioGRID) [PMID 28514442, 33961781]; HTR3C (BioGRID) [PMID 26186194, 33961781]; IDS (BioGRID) [PMID 26186194, 33961781]; IL17RC (IntAct/BioGRID) [PMID 28514442, 33961781]; MME (IntAct/BioGRID) [PMID 28514442, 33961781]; NAAA (IntAct/BioGRID) [PMID 26186194, 28514442, 33961781]; PCDHB11 (BioGRID) [PMID 33961781]; PEX19 (IntAct/BioGRID) [PMID 26186194, 28514442, 33961781]; PLXDC2 (IntAct/BioGRID) [PMID 28514442, 33961781]; PSCA (BioGRID) [PMID 33961781]; PSG8 (BioGRID) [PMID 33961781]; SAAL1 (BioGRID) [PMID 33961781].
MANEAL interacts with SCGB2A2 (BioGRID) [PMID 33961781]; SIAE (IntAct/BioGRID) [PMID 26186194, 28514442]; SLC22A9 (IntAct/BioGRID) [PMID 28514442, 33961781]; SLC39A12 (IntAct/BioGRID) [PMID 28514442, 33961781]; ST3GAL4 (IntAct/BioGRID) [PMID 26186194, 28514442, 33961781]; ST8SIA3 (BioGRID) [PMID 33961781]; TGOLN2 (BioGRID) [PMID 35696571]; TMPRSS11B (BioGRID) [PMID 33961781]; TMPRSS13 (BioGRID) [PMID 33961781]; TTYH1 (BioGRID) [PMID 33961781].